# Melagatran

Organism: Homo sapiens
Source: DSigDB
Evidence: ChEMBL activity

Targets (2):
- LRRC59 (leucine rich repeat containing 59)
- VPS35 (VPS35 retromer complex component)
